Transcription factor: Tgif1 (TGFB-induced factor homeobox 1) (part 1 of 2)
Species: Mus musculus
Database: TFLink, small- and large-scale evidence

Targets (4084):
Dok4, Psmd5, Kctd17, Ubp1, Ppp2r5c, Pyroxd1, Phf8, Tiparp, Rhot2, Faap20, Ifi35, Pdlim7, Manba, Ift46, Clptm1l, Crisp3, Chst13, Smndc1, Vac14, Evi5l, E2f8, Iqch, Clcn2, Atp5mk, Cdc45,
Tcta, Ss18, Irak1bp1, Ddrgk1, Idh3a, Cyth1, Tfap4, Abhd14b, Fkrp, Kifc5b, Slc72a1, Otub2, Stap2, Ncbp1, Gm42878, Dera, Pex11b, Srebf2, Zfp605, Spsb2, Rpl7, Sertad2, Sptssa, Sirt6, Gstt2,
Lrrc45, Mettl4, Hsp90aa1, Rbbp6, Rab2b, Zdhhc3, Ly6c2, Trappc14, Nup58, Zfp451, Wdr5b, Racgap1, Ofcc1, C1d, Pms2, Bcl6, Gba2, Nr2c2, Epc1, Tial1, Zfp954, Mterf3, Tbp, Slc25a5, Sh3glb1,
Fam50a, Dolk, Kdm2b, Dynll1, Chd6, Ppard, Ube2b, Fam216a, Clk4, Rrp1, Crem, Wdr4, Fubp1, Ivns1abp, Cryba4, Nfatc3, Irak2, Nelfa, Guf1, Sh2b3, Tnfrsf1a, Nob1, C1qbp, Abce1, Neurl3,
Rnft1, Adgrg3, Mob1a, Cwc25, Wasf1, Ppp2r2a, Heatr5b, Lrp8, Mettl15, Dnajb14, Inpp4a, Zfp36, Utp15, Vrk3, Samd8, Nr4a2, Zfp429, Cpeb2, Eif4g1, Spcs2, Ldb1, Ptpn11, Snrnp40, Dhrs1, Rbm10,
Kyat1, Scfd1, Gpd2, Slc16a1, Tada3, Syt11, Pced1a, Dus2, Prpf38b, Dhx35, Rnf167, Cox6a1, Ift27, Nras, Rasgef1b, Wdr13, Mgme1, Ccdc28b, Rpl11, Slc41a2, Adamts3, Fahd2a, Kcnu1, Gm42791, Gm20458,
Als2, Tmem120a, Parl, Ube2e1, Trmt5, Eif2ak4, Zbtb7a, Misfa, Stk25, Tanc1, Layn, Ubap2, Taf4, Tspan17, Zfp574, Gp9, Farsb, Ppfia3, Zfand3, Ak9, Zfp950, Tmem125, Cmc2, Lrrc14, 2510039O18Rik,
Wsb2, Papola, Slc25a51, Tmem120b, Cpsf2, Ddx54, Nr4a1, Twnk, Zwilch, Hadhb, 2010315B03Rik, Mrps27, Rad51ap1, Dctn4, Cage1, Plekhg5, 4930523C07Rik, Vsir, Scd1, Tst, Mrpl9, Hdhd3, Ankzf1, Rpl13a, Mycbp2,
Cep44, Fmnl2, H2ac10, Atp5if1, Rgp1, Tmem229b, Cfap58, Ipo4, Relch, Crlf3, Tnfrsf14, Rad18, Dip2a, Hadh, Slc35a4, Ezh1, Mex3d, Prmt3, Nufip2, Ptpn2, Rcan3, Ttc1, Ap2a1, Naa50, Akt1s1,
Anapc15, Men1, Traf1, Matk, Lhfpl2, Inafm2, Gid4, Nrp2, Pbx2, Eif2s1, Polr3h, Itga6, Dxo, Tacc1, Spry1, Slc38a6, Glb1l, Ccnt2, Tstd2, Lgals8, Ccne1, Aktip, Taf3, Galns, Efr3a,
Gm20422, Chpf2, Kpna4, Tmed7, Preb, Plpp6, Atxn2l, Kcnab2, Ptpra, Atp5f1b, Relt, Ubap2l, Pip4k2b, Rcan1, Prdm15, Vegfa, Safb2, Birc3, Cdkn2c, Lamtor5, Grb2, Recql4, Gorasp1, Pinx1, Arhgap22,
Znhit1, Pag1, Gm28047, Arhgap23, Cers6, Mapkapk5, Mlycd, Rrm2, Tsc22d2, Pygo2, Btf3, Acat2, Elmod2, Fmn1, Nadsyn1, Thbs1, Zfp707, Alox5ap, Sil1, Usp36, Angptl8, Tmem87b, Trmt9b, Tnnt1, Thap7,
Mrps17, Rsph3b, Gna15, Ddias, Gcc1, Zscan25, Ctdnep1, Haus1, Coro1c, Ppfia1, Naa35, Gtf2a2, Rara, Per2, Galntl5, Diaph1, Slc25a33, Rnf166, Noc2l, Macf1, H2bc9, Ccdc15, Hes6, Mllt1, Dpy19l1,
Ptrh2, Vcpkmt, Ptcd3, Haus5, Ormdl2, Unc13a, Bsdc1, Mrps18b, Hexb, Pop7, Chchd6, Il1r2, Tsen34, Sra1, Zkscan6, Bltp1, Prpf40a, Clec4e, Ppp1r15b, Ttc14, Fez2, Qars1, Slc23a2, Traf2, Ccdc107,
Polg, Pdpr, Gpsm2, Glod4, Ddx50, Zfc3h1, Acap1, Ralgapb, B3gnt8, Otud4, Fchsd2, Lancl1, Erlin1, Rbm22, Nup37, Asrgl1, Snx4, Acvr2b, Copz1, Optn, Dlst, Pigo, Fam151b, Gon4l, Polr2b,
Slc39a6, Gripap1, Man2b2, Adcy10, Zfp446, Nf2, Ndufb6, Polr3b, Rab43, Exoc6, Zc3h14, Utp20, Dars2, Peds1, Dhx36, Gprasp3, Mfn1, Chd1, Ctif, Ap5m1, Gpr55, Irf2, Ccz1, Dtd1, Pbk,
Naa12, Brd10, Lrba, Nup88, Fam76a, Hebp1, Shisa5, Tbc1d10a, Fam111a, Mindy2, Scp2, Nfil3, Saxo2, Nup50, Cs, Psmb10, Kif20b, Gm27029, Clint1, Fam3c, Rexo1, Slc8b1, Srsf3, Zgrf1, Atp2b1,
Mapk14, Rtel1, Gdi1, Gna13, Mesd, Rnf144b, Spata13, Wipi1, C2cd2l, Tmem107, Nudt6, Mpdu1, Gpr18, Timcc, Dock3, Kmo, Zmat3, Srebf1, Usf1, Gpr137, Slc20a1, Ptprn2, Uba1, Adam3, Rad51c,
Nrbf2, Glyr1, Syf2, Gpn3, Pbrm1, Borcs6, Asb3, Ebna1bp2, St6galnac4, Chfr, Isg20, Atxn7l1, Tsc22d3, Per1, Rabep1, Uros, Gls, Lrig2, Ceacam10, Nop2, Lamtor2, Fanci, Tmem140, Cdk4, Mtmr4,
Ezh2, Cln3, Frg2f1, Pcdhgc3, Rrm2b, Mospd3, Cimap2, Fbxl14, Dyrk1b, Polq, Txndc5, Rps6kb1, Vps37a, Ndufv1, Cep78, Nfat5, Rmp64, Stkld1, Poli, Osbpl9, Fam20c, Ipo11, Miip, Siah1b, Fbxo8,
Uvssa, Phkb, Pomgnt1, Ift52, Lig4, Arrdc2, Fnbp1, Cnot11, Ss18l2, Dhrs3, Fastkd1, Orc2, Pcid2, Prkaa1, H1f8, Pfkl, Uba5, Dclre1a, Cox17, Pcsk4, Myo7a, Faim, Tbxas1, Ubl3, Elp5,
Lzts1, Map3k8, Trmt2a, Ndor1, Slc25a22, Mrps28, Marchf6, Kdsr, Eci1, Dnajc4, Ccdc88b, Abt1, Gatb, Ogdhl, Swi5, P4hb, Cdc42, Dhx15, Atp5f1c, Zbed6, Mthfd1l, Ginm1, Rac2, Tnfsf13b, Zbtb10,
Mef2c, Nme2, Tmigd1, Phf20l1, Dmac1, Ap1b1, Sgms1, Polr2h, Odad1, Gm28042, Mrpl12, Nedd1, Eef1b2, Mmab, Emc1, Hk2, Hnrnpl, Ankfy1, Arf3, Rsrp1, Calm2, Pard6a, Arl5b, Dtx3, Rps27l,
Rundc1, Osbpl8, Atp5mc1, Gpr158, Map3k1, Vps25, Tcirg1, Atp8b4, Stat3, Crebrf, Gskip, Mepce, Intu, Pak1ip1, Ets1, Litaf, Dpep2, Ciao2b, Txnip, Elac2, Dennd10, Tgm1, Rbm39, Taf9, Zswim7,
Mief1, Radil, Uck1, Slc25a46, Cyfip2, Nat8f1, Slc25a28, Xrcc6, Rab5b, Cul4a, Lyrm4, Erp44, Akap10, Lcorl, Nup133, Lgals3, Vps53, Bcl11a, Tenm4, Prodh, Fnip1, Srp19, Med20, Rapgef6, Msh5,
Rnasek, 2310022A10Rik, Lpin1, Iftap, Anapc7, Nr4a3, Sec14l1, Tbc1d13, Il1rap, Tbc1d23, Sftpb, Ak6, Pvr, Gtf3c5, Tnip1, Zfp800, Ccdc12, Trim34a, Usp8, Herc4, Slc52a2, Gpatch4, Pfdn6, Chaf1a, Pxmp4,
Nsun4, Stc2, Zfp408, Yipf3, Zbtb9, Slk, Csnk1a1, Stard10, Dnaaf2, Neu1, Zfp959, Larp7, Slc39a9, Lmf1, Ddx39b, Dusp11, Cramp1, Qtrt1, Nfya, Dhx29, Tanc2, Herc1, Bag3, Kif14, Cndp2,
Eif4a2, Harbi1, Jarid2, Zbtb33, Ggcx, Nsmf, Mgat4a, Ca9, Gpalpp1, Mgat1, Capzb, Vamp3, Hdhd2, Hk3, Atp5f1e, Myc, Selenow, Itih5, Smim12, Tgfb1, Spsb3, Rbsn, Psme3ip1, Col1a1, Rigi,
Creb1, Psme4, Extl2, Mcemp1, Gtf2e1, Serinc4, Slc38a12, Ddi2, Mical2, Ap5s1, Zfp961, Emc10, Rprd2, Gramd1c, Tent4a, Dnaaf5, Sipa1l1, Ccr1, Brap, Wdr11, Tlcd3a, Tbc1d1, Acad12, Glrx3, Ift140,
Mast2, Telo2, Pard3, Cd37, Ubr2, Rap1gds1, Atmin, Ubxn8, Stoml1, Hnrnpab, Dctn6, Snai1, Slc39a11, Flcn, Cdc20, Cd81, Ncaph2, Armc1, Cep95, Rfxank, Tomm20, Rab3gap2, Dync1li1, Gbp9, Minpp1,
Tmed9, Fbxl3, Nhlrc3, Cab39, Usp22, Sinhcaf, Mix23, Nwd1, Xrcc3, Hdgf, Gpatch1, Dnajb5, Tnrc6c, Kxd1, Pgm2, Fancd2, Gramd4, Sox13, Dusp8, Edrf1, Gtf3a, Ubxn2a, Hcls1, Bcl2l11, Cox20,
Mcm2, Lss, Tmem198, Coq8a, Lmbr1l, Unc119, Ppp6r3, Psmc3ip, Tnks, Rps10, Gm3625, Mtmr10, Mindy1, Taok1, Usp20, Tcam1, Selplg, Leng9, Hras, Plaa, Neu3, Cln8, Gm21974, Spata32, Cirbp,
Ankrd45, Calm3, Hcn3, Fut8, Ecpas, Pde4d, Slc9d1, Foxn2, Tor4a, Myo1f, Napa, Wasl, Ctns, Slc35e4, Mad1l1, Rbm6, D5Ertd579e, Map4k1, Yipf6, Zfp219, Psma7, Ccrl2, Man1b1, Esyt2, Cdca7l,
Atp5pb, Tmem167b, Tnfaip8, Ndufab1, Lrpap1, Zfp458, Stk11ip, Rfk, Col7a1, Zhx2, Sult2b1, Junb, Vps4b, Atp8a1, Cnot4, Cinp, Rft1, Mks1, B3galt5, Mnat1, Mtus1, Rufy2, Tex14, Ube2j1, Itfg1,
Atl3, Rexo2, Hars1, Mrfap1, Copz2, Jade1, Vps8, Senp7, Ppp1cc, Adrb2, Pcbp4, Bbof1, Wdhd1, Rtn4, Ggnbp1, Arhgap11a, Klhl24, Tax1bp1, Pitpnm1, Arhgef1, Plxna3, Bbc3, Zfp750, Dennd2d, Fry,
Tardbp, Vps11, Fgd3, Asap1, Lemd3, Fam219a, Slc7a1, Cdca3, Ylpm1, Arpc2, Ppp2r2d, Fbxl6, Ext2, Nudt5, Alkbh1, Btd, Plcl2, Msl3, Eepd1, Tpm3, Apmap, Mtfp1, Mipep, Yipf4, Stx7,
Anapc10, Mfn2, Bahd1, Arl8a, Adar, Kcnk6, Gfm1, Yeats2, Golim4, Stambp, Dcun1d4, Map3k4, Phtf1, Rps6kc1, Dnajb2, Rapgefl1, Srm, Lipn, Dock2, Ccdc86, Nfkbib, Ndrg1, Pou2f2, Neb, Tuba1b,
Zdhhc9, Prickle1, Rasgrp2, Nod2, Trim3, Vars1, Ldha, Mex3b, Sema4a, Mrm3, Creld1, Rbm48, Adnp, Fam241a, Pcmt1, Mdn1, Lbr, Ranbp1, Pgm1, Trim23, Mrps26, Atraid, Zng1, Sort1, Frrs1,
Trafd1, Sugp2, H6pd, Cox6c, Mcpt8, Nudt3, Poc5, Dact1, Cdk5, Ilf2, Hmg20b, Coxfa4, Ckap2l, Vezt, Parp9, Med14, Pank1, Pmvk, Dlk2, Cep152, Ints13, Mrpl22, Cables2, Pknox2, Stag1,
Prep, Rfxap, Pop4, Kif21b, Cyb5d2, Ddx42, Hgsnat, Ceacam1, Drg2, Zfp825, Slc25a32, Polb, Cnppd1, Hdc, Msto1, Gnai2, Gbp10, Eif2a, Wdr47, H4c1, Aldoc, Map2k3, Fkbp2, Top1, Dhdds,
Vamp5, Psme2, Ptges, Calm1, Tnrc6b, Taz, Coq5, Abhd11, Pitpnm3, Alg12, Dedd2, Mmp8, H2-DMb2, Arcn1, Eif3b, Smn1, Proser1, Lpgat1, Mrpl35, Btbd10, Nudt21, Pik3c3, Taf15, Sde2, Trim26,
Bcl10, Zhx1, Rfng, Ecsit, Atp11a, Arhgap4, Rnaseh2b, D16Ertd472e, Prkca, Lap3, Dctn1, Lrrc46, Dcakd, Stam, Limk2, Cdca2, Ikbkg, Ggta1, Shf, Elovl1, Pstpip2, Rabgef1, Aldh16a1, Gata3, Hoxa9,
Kctd2, Nuf2, Rps20, Gart, Trnt1, Ube2h, Spo11, Map3k20, Pclaf, Pyurf, Atf7, Pbld2, Trmt112, Ksr1, Socs5, Adap1, Snu13, Tti1, Mcee, Alg3, Clvs1, Mef2d, Rin3, Jmjd7, Katnbl1,
Tradd, H3c2, Slc31a1, Vamp8, Ap2b1, Lims1, Trappc11, Xrra1, Hadha, Ttc9c, Abraxas1, Paxbp1, Bphl, Ikbke, Calr, Pim3, Jak2, Morf4l1, Hivep1, Akt2, Asb13, Sipa1, BC029722, Ranbp6, Gale,
Spag9, Lta4h, Arl6ip6, Cnot6l, Acbd5, Pnpla2, Cdc40, Cntrob, Riok3, Mogs, H2-DMa, Ilrun, Lilrb4a, Srp9, Tmem175, Phf19, Uchl5, Mthfd1, Serp1, Itpkb, Smim10l1, Jmjd1c, Cars2, B3galnt2, Rccd1,
Zc3h12a, Tmem94, Fgf15, Smpd2, Ddx55, Syne3, Tbl2, Lrp2bp, Kptn, Myl12a, Pilrb2, F3, Smarcal1, Cyth4, Mocs3, Chtop, Slc35a5, Hmx2, Dock6, Mms22l, Cenpk, Nsd2, Cebpg, Tmem41b, Ap3m1,
Iqcc, Cep250, Arl6ip5, Tor1b, Atp5pf, Gnat2, Acer2, Gab3, Gtf2h1, Rad17, Zfp975, Lnx2, Picalm, Srd5a1, Rpl10, Itm2b, Uckl1, Irak3, Setd3, Zfp703, Rrp36, Jak1, Tmem14c, Heg1, Vkorc1,
Prkci, Zfand4, Glrx2, Igfbp4, Depdc1b, Fastkd2, Ablim2, Gm20403, Mmachc, Nipa2, Nr6a1, Rbm5, Pus1, Tpp2, Gga1, Hira, Mat2a, Polr1a, Csf3r, Dhx16, Meak7, Aspscr1, Slc30a1, Vps35, Mau2,
Lclat1, Nup42, Mtg1, Cep131, Trappc1, Hsd17b8, Cltc, Oas3, Ppp1r37, Pnp, Tvp23b, Spi1, Sppl3, Exoc5, Atp11b, Mospd1, Tagln2, Zfp747l1, Maml1, Cfap77, Plekha3, Tnpo3, Cd28, Pxn, Arhgap39,
Gnas, Tmem260, Adh7, Cyb5b, Repin1, Fam76b, Tbc1d2, Kif15, Fem1a, Gstm4, Dennd1b, Trip12, Pop1, Ska1, Scly, Gmppa, Catsper2, Timp2, Rab40c, Spty2d1, Slc7a6os, Zc3h15, Trmo, Phip, F8,
Kif16b, Xpo6, Ntn3, Kcnab1, Trio, Rgs9, Neurl1b, H2az1, Fars2, Srp68, Fbxw5, Plod3, Tbc1d10b, Tlcd2, Ctsg, Ssbp3, Dhx38, Zfp580, Sptbn1, Dffa, Hibadh, Ncapd2, Bod1, Bod1l, Aste1,
Ilf3, Synrg, Ipo13, Atad2b, L3hypdh, Csrp1, Tle4, Rpl3, Gpr146, Nphp3, Serinc5, 2610008E11Rik, Dnajc17, Acad9, Wdr3, Metap2, Rpp38, Fn3k, Rpn1, Chmp7, Zfp667, Camk2d, Rbl2, Parp10, Btbd7,
Xaf1, Dpp8, Mia3, Dnmt1, Wfdc12, Timm17b, Dph5, Slc10a3, Slc35a3, Erap1, Bcat2, Spns2, Pdpk1, Fgd2, Rnf216, Pigg, Ptpn18, Prune1, Acvr1b, Rdh13, Tcf19, Mrpl10, Yif1a, Smurf2, Ucp2,
Sod2, Plk4, Pde8b, Cfap298, Rrp15, Dgat2, Wdr45b, Avpi1, S100a9, Dock8, Riok2, Cox7a2, Mto1, Xbp1, Tnfaip1, Cenpe, Pkdcc, Ccdc85c, Polr2k, E4f1, Nr1d1, Atxn1l, Fam162a, Mdh1b, Sgta,
Lhfpl6, Dcaf13, Pcbp2, Sp3, Rad9b, Acin1, Midn, Prr13, Hp, Eloa, Arl5a, Gapt, Kmt5c, Hnrnpm, Stmn1, Snx15, Slc25a11, Polrmt, Capn1, Cnot6, Fimp1, Snx14, Impdh2, Espl1, Adat1,
Cfap57, Cenpm, Ascc2, Vma21, Nopchap1, Tatdn2, Sec23b, Cxxc1, Entpd1, Tmbim4, Pigyl, Fam227a, Dach1, Ilk, Imp4, Lactb2, Hace1, Wdr46, Pdcd2l, Mapk1ip1, Gm1110, Slfn3, Ubac1, Grk2, Plek,
Snapc2, Gipc1, Scarf1, S100pbp, Atf4, Sec11c, Il15ra, Hpcal1, Tmt1a, Casp9, Polr1c, Fam219b, Rbmxl1, Wee2, Baz1a, Mia2, Pfas, Mpz, Gm5444, Scpep1, Calcrl, Orai2, Cox5b, Plekhm1, Ift172,
Haus3, Pld3, Lmf2, Arap1, Ptgs1, Ufd1, Khdc4, Arrb2, Slc25a12, Dbnl, Vps13c, Tfip11, Rps13, Cox7a1, Retreg1, Zfp367, Sigmar1, Ece2, Zkscan14, Leng8, Zfyve1, Ermp1, Hlf, Ulbp1, Plau,
Smap2, AU040320, Polr2m, Arhgap45, Pelo, Myadml2, Man1a, Rps29, Haus4, Ppp2r5b, Rap1gap, Wdr81, Etf1, Slc49a4, Ppp3r1, Zfp821, Nup153, Ap1s1, Scml4, Nfx1, Grm8, Dop1b, Arl13b, Them6, Rpl18,
Slirp, Tsc1, Ralgapa1, Yipf2, Ctdspl, Hnrnpk, Mfsd11, Bcl2l1, Rpl36a, Dusp28, Otulinl, Hspa2, Camk2b, Nme1, Efl1, Brd2, Tbc1d22a, Sv2a, Cdc25a, Kdm4b, BC035044, Parp12, Gtf2h3, Trpv2, Llph,
Stam2, Pemt, Slc61a1, Sec16a, Gpr107, Vps26b, Wdr93, Rhbdd3, Hdac10, Vps52, Acadsb, Commd5, Eed, Plcl1, Tmem222, Pik3ca, Gm20390, Asph, Zfp786, Prpf19, Pea15a, Atg101, Hbegf, Ankk1, Ndufa1,
Gadd45a, Rsl24d1, Vdr, Rab5c, Slbp, Osgepl1, Adk, Cdk6, Lancl2, Tspan18, Sphk2, Ell2, Chpt1, Rpl31, Mcts1, Cdc6, Ubc, Clk2, C8g, Gnptg, Mlkl, Gnl1, Adpgk, Ndc1, Eif3k,
Apoo, Rhebl1, Rps16, Rufy4, Uqcc1, Ninj2, Psmd4, Kin, Clcn3, Ca2, Cmtm6, Ssr2, Rdh12, Cdk11b, H2-K1, Cdc42ep3, Evi2a, Styx, Ube2g2, Aasdhppt, Dgka, Paxx, Lin7b, Tbrg4, Yars1,
Dazap1, Foxj3, Txndc9, Exosc4, Brox, Klf5, Dph3, Gm49342, Psrc1, Uqcr11, Nupr1, Sirt2, Icam5, Ydjc, Vmac, Nsun5, Mcoln1, Acap3, Snapc1, Clic5, Rnf139, Nemp1, C130050O18Rik, Rpp14, Zfp473,
Zdhhc13, Catip, Fstl3, Psma5, Rnps1, Fam98a, Whamm, Gpr108, Pip4p1, Timm44, Hsd11b1, Kctd7, Heca, Mknk1, Alas1, Yod1, Pecam1, Rnpc3, Wdr25, Ap4b1, Eif4g2, Nt5e, Raly, Smim3, Mtarc2,
Tgif2, Ganc, Cyp51, E2f3, Rtf2, Bzw1, Gm14548, Cmpk1, Brip1, Cenpa, Ice1, Zfp672, Thop1, Prdm9, Cct7, Gpsm3, Tars2, Bag2, Pierce2, Pde7b, Mst1, Lrrc24, Tfb1m, Atp6v0c, Lat2,
Slc7a7, Fads6, Tmem11, Zfp51, Mark2, Zbtb37, Usp2, Slc45a4, Cplane1, Rrp8, Arsg, Erg, Ppp4r3a, Myl6b, Tcp11l2, Ap3d1, Cdt1, Shcbp1, Zfp40, Fig4, Insig2, Gga2, Pld1, Ncoa2, Tent5b,
Gps1, Morn1, Kcnip2, Lrp4, Gatad2a, Milr1, Focad, Atrnl1, Grm2, Ak2, Ms4a7, Daxx, Eif1, Sgo1, Ift20, Ccdc122, Mpst, Etv3, Nav2, Sptlc2, Txndc12, Myo18a, Dpp9, Tpcn1, Cdca8,
Pigq, Phrf1, Srpk1, Gmfg, Tsc22d4, Rdh11, Dtymk, Myl12b, Mafk, Drc3, Tmcc2, Nme7, Wdr37, Pole, Mre11a, Casp8ap2, Hint3, Tfpi, Atrip, Rpl7a, Zfp28, Tmem161a, Baz1b, Chaf1b, Kiz,
Armc6, Zfp804a, Snrnp48, Nol12, Sirt3, Zfand2b, Senp1, Trim44, Ifrd1, Tubgcp4, Cd5, Dram2, Ccdc47, Slc19a1, Polr2l, Snip1, Myo1g, Foxp1, Isg20l2, Ergic3, Fnip2, Tfb2m, Pitx2, Bend6, Tmc6,
Rpgrip1l, Rapgef1, Paxip1, Tmem60, Ippk, Snx29, Fau, Per3, Bccip, Hoxa3, Sec61g, Cpsf6, Rhoa, Blm, Uqcrfs1, Ppwd1, Pacrg, Znfx1, 3110070M22Rik, Fut7, Kdm6b, Ndufb5, Zmym1, Prmt5, Ralb,
Tbl3, Svil, Ppil4, Hdac5, Dtwd2, Tfpt, Zfp119a, Nup155, Slc38a10, Serac1, Tmem209, Ablim1, Cfap97d1, Dnajc12, Tns3, Slc12a6, Son, Zmiz1, Ston2, Vma22, Ap5z1, Cuta, Clybl, Mecr, Mocs1,
Jmy, Fosl2, Herc6, Etfrf1, Med13l, Gbp4, Triobp, Heatr5a, Trim35, Rsph3a, Abhd14a, Wac, Tra2b, Iqgap1, Chka, Rpl10a, Zfp87, Ptgs2, Snf8, Hspa14, Skic8, Rad50, Iars1, Dnajc3, Gfod1,
Asah1, Garin5a, Ppp1r13l, Stard7, Cybc1, Nfkb2, Etv6, Aptx, Ccnd3, Fanca, Gatad1, Rsbn1, Prpf31, Ccdc117, Twsg1, Epg5, Mbnl1, Sec62, Cdh18, Rnaseh2a, Rheb, Osbpl2, Cdkn2d, Slco4a1, Fra10ac1,
Tiprl, Cd93, Itga4, Bcas1, Hmgxb3, Pex13, Kat5, Chchd4, Suds3, Cenpc1, Dnase1l3, Ndufb3, Rnf125, Stx2, Zfp157, Ndufb9, Olr1, Kctd9, Ints4, Ntan1, Tmod3, Dhcr7, Rhcg, Stpg1, Zbtb24,
Dnai1, Nol8, Atxn7l3, Usf2, Ppm1l, Uso1, Pnpla8, Mprip, Tgfbr1, Gspt1, Casp8, Serf2, Tspan4, Cops8, Nol11, Slx4, Actn3, Shoc2, Rmc1, Sfxn1, Cdk5rap3, Sema4d, Cgrrf1, Rcbtb1, Rce1,
Pmm1, Airim, Bet1l, Cpeb3, Mogat1, Rxrb, Cryl1, Gpr141, Slc2a9, Syk, Ing3, Tysnd1, Slc39a8, Tomt, Npc1, Rnf123, Pnkd, Ccdc97, Plpp5, Atg4a, Xpr1, Trpm2, Ppan, Klf13, Rbm15,
Ciart, Pask, Pdp1, Prkag1, Fancb, Tgfbrap1, Hs3st3a1, Ndufaf3, Slc25a20, Cenpw, Mbd6, Hpgd, Aph1c, Urgcp, Frat2, Sesn1, Atp5mc3, Ptov1, Pdhb, Mroh1, Cebpd, Mycbp, Yme1l1, Katnb1, Rcor1,
Plcb2, Cdc14b, Ppip5k2, Napepld, Ptch1, Lmna, Hps4, Klhl6, Slc16a14, Eef1d, Rdh10, Mrpl41, Mrpl45, Rps17, Hdgfl2, Panx1, Cwf19l1, Cd52, Gpr160, Sell, Gcat, Pdik1l, Oxr1, Gle1, Cdiptos,
Bcas3, Wiz, Spred3, Arfgap3, Rplp2, Ptpn1, Fbxw2, Adck5, Vwf, Dhx30, Slc22a15, Psmb1, Zfp866, Ankrd13a, Gzf1, Castor1, Mrpl1, Socs4, Oard1, Liph, Ifi47, Cmas, Ppig, Mybbp1a, Tm9sf3,
Endov, Cdkn2a, Suv39h2, Nkiras1, Prorp, Mylk, Vrk1, Bcap29, Mphosph10, Cmss1, Frmd6, Spag6, Zmynd8, Fkbp3, Crygn, Hltf, Ipp, Ythdc1, Siah2, Adam15, Ano10, Thg1l, Mpnd, Nab2, Prune2,
Ppih, Or12j3, Ik, Pgghg, Fkbp8, Fam222a, Cipc, Tmem62, Amd1, Gdap2, Bmp8a, Drc10, Snx27, Paics, Ptk2b, Atad2, Ankhd1, Diablo, Specc1, Tmem126b, Mbip, Exosc8, Bicd2, Zswim6, Ppp2r1a
